ZIM3 (zinc finger imprinted 3)
Homo sapiens, ChEA3 tissue library, prostate

Content: genes co-expressed with the factor in samples of this tissue

Co-expressed genes (300):
RP11-1348G14.1, FCRL2, GSDMA, RP5-859M6.1, GJD4, RASGRP4, VWA5B1, APOC1P1, TERB2, SLC9B1, ATP1B4, SLC2A14, SIAH3, PRDM14, AC012454.4, ACTG1P9, PINLYP, HSD3BP4, RP11-2I17.1, RP11-182I10.1, RP11-44F14.1, GPR83, OTUD6A, RPEP3, BNIP3P37,
TMEM221, TSEN15P2, MYBPC3, CIMIP5, INKA2, AC005752.10, ANKRD55, RP11-231P20.5, RP3-476K8.4, FTH1P22, AK7, NPAP1P2, MORN3, LLNLF-187D8.1, CIMAP2, RP1-125I3.4, CA6, CTB-167G5.6, HTR3B, RP11-4K3__A.3, KRT18P57, GAPDHP33, SLC2A3P2, RP11-680E19.1, ARL11,
INSL3, UTS2, NDE1P2, RP11-182I10.2, CA14, AL365202.1, CAGE1, RP11-462B18.1, IGHVII-28-2, FNDC7, RPS15AP6, RP11-460I13.6, NAP1L4P1, VENTXP4, OR6K1P, RP4-641G12.3, BHMT, RP5-994D16.11, RP11-335E14.1, DNAH10OS, FCRL1, RPL5P4, UBXN11, CYP21A1P, TMPRSS11BNL,
RP5-1155K23.4, DDX11L1, PGA3, METTL21EP, GDPD2, TLCD3B, DOCK8-AS1, TMPRSS11B, RP11-730A19.5, AL445183.1, CTC-539A10.7, INHBE, TMA16P2, ELMOD1, NOC2LP2, RP11-15G8.1, ZNF736P9Y, RP13-130D24.1, CPLX4, TMPRSS12, BSND, RPS3AP12, RP11-531F16.3, RP11-347J14.4, PAX4,
KRT18P59, LRRC10, CTD-2547L16.3, RPS26P6, SNTG1, RP11-5P18.1, RP11-603J24.7, TTBK1, TNFRSF1B, NANOGP1, RPS13P2, SEC63P1, RP1-217P22.2, A3GALT2, FCRL6, RP4-803A2.2, PPP1R8P1, THEMIS2, MADCAM1, RIPPLY3, HSPE1P25, PANO1, RP11-175P13.3, KLRG1, RP11-430G17.1,
RP4-717I23.2, LINC00933, SMAP2, AARD, SPMIP5, BCL2L14, ODCP, TAF1L, HSD3BP5, GAPDHP72, RP11-403I13.10, CCNB3P1, RPL7AP15, GARIN2, C2orf80, LLNLF-173C4.1, UBE2V2P3, DNAJB7, SLC52A1, TNIP3, PYHIN1, FGR, RP4-620F22.3, CD1B, ETV3L,
TMPRSS3, CRX, RP11-201O14.1, RP11-272L13.2, RP11-363H12.1, PNPLA1, PRDX3P2, RP11-487E1.2, RP5-1065J22.2, GAPDHP32, RP11-190A12.7, L1TD1, NTRK1, MT2P1, CD3G, FABP2, SLIRP-OT1, MAP2K4P1, MROH7-TTC4, RAD1P2, AKR1B10P2, OR10J2P, PGAM1P11, DNAI3, MRPL53P1,
PRR27, SPACA7, RP11-345P4.6, RP11-272L13.4, RP4-604A21.1, PRAMEF1, RXFP4, LRRD1, RP11-558F24.2, RP4-730K3.3, RPL26P9, CSF3R, MIOX, RPS26P15, CNR2, AC004076.7, CYCSP51, RP1-228H13.2, RP11-275F13.3, CD1A, DPPA2, CTSS, PTAFR, MPTX1, WTAPP1,
RP5-908D6.1, RP11-666A1.7, VSIG8, CHIAP1, HMGN1P5, TMEM213, RP5-1118D24.2, RP5-1053E7.3, TUBBP10, RP11-404O13.4, RP5-892F13.2, BLACE, S100A7A, XXBAC-BPG111L9.8, PTPN22, RP1-39G22.4, NRBF2P3, RP11-451O13.1, CLCN3P1, CTBP2P8, XKR8, RP11-762H8.2, DLGAP3, YTHDF2P1, RP11-597G23.1,
RP11-384B12.2, MAP3K15, RP5-994D16.12, LLNLF-173C4.2, RPL7P8, CCDC27, MNDA, CD53, RP4-713B5.2, MRPS17P1, FCGR1CP, COX6CP13, RP11-540D14.8, ART4, FCRL3, ACTG1P20, RP11-216N14.7, RP11-460G11.2, RPL23AP17, MEFV, AGO4, CDNF, ZBTB3, CD1C, IARS2P1,
AJAP1, RP11-413E1.2, SH2D2A, RP5-849H19.2, CFAP45, CELA2A, CELA2B, IDO2, ACP7, RP11-426L16.10, MPL, TIPE2, RP11-569G9.7, RUNX3, MASP2, AC005086.1, PADI2, LRRC71, RP11-216N14.5, UBE2L5, AIM2, KIF19, RP11-346I3.2, CD1D, MTX1LP,
DYDC1, S100A5, NADK, RP4-728D4.3, EIF2S2P5, RP11-163G10.2, HORMAD1, AMY1A, MT1XP1, RBM22P2, SHE, BTBD6P1, AMY1B, RP11-496H15.2, RP1-134O19.3, SCN1A, S100A9, PADI4, FCER1A, DRAXIN, ARHGAP42P4, RP11-492D6.3, RP11-722G7.1, TTC24, MCOLN2
